follicular lymphoma
Rattus norvegicus, Alliance of Genome Resources disease annotations

A B-cell lymphoma that is characterized as an indolent non-Hodgkin's lymphoma and has material basis in follicle center B-cells (centrocytes and centroblasts).

Identifier: DOID:0050873
Synonyms: BCL2 apoptosis regulator; Brill Symmers disease; Follicular Large Cell Lymphoma; follicular large-cell lymphomas; Follicular Lymphomas; Follicular Mixed Cell Lymphoma
Parent terms: is a B-cell lymphoma
Evidence codes: IEA electronic annotation

Associated genes (12):
- Atp6v1b1 (ATPase H+ transporting V1 subunit B1): implicated via orthology, IEA based on VMA2 (Sce)
- Atp6v1b2 (ATPase H+ transporting V1 subunit B2): implicated via orthology, IEA based on VMA2 (Sce)
- Bcl2 (BCL2, apoptosis regulator): implicated via orthology, IEA based on BCL2 (Hsa)
- Cd40 (CD40 molecule): implicated via orthology, IEA based on CD40 (Hsa)
- Cd40lg (CD40 ligand): implicated via orthology, IEA based on CD40LG (Hsa)
- Cd79b (CD79b molecule): implicated via orthology, IEA based on CD79B (Hsa)
- Irf4 (interferon regulatory factor 4): marker via orthology, IEA based on IRF4 (Hsa)
- Kdsr (3-ketodihydrosphingosine reductase): implicated via orthology, IEA based on KDSR (Hsa)
- Rarres1 (retinoic acid receptor responder 1): implicated via orthology, IEA based on Rarres1 (Mmu)
- Rragc (Ras-related GTP binding C): implicated via orthology, IEA based on GTR2 (Sce)
- Rragd (Ras-related GTP binding D): implicated via orthology, IEA based on GTR2 (Sce)
- Vma21 (vacuolar ATPase assembly factor VMA21): implicated via orthology, IEA based on VMA21 (Sce)
